Organism: Rattus norvegicus
Source: Alliance of Genome Resources disease annotations
Evidence codes: IEA electronic annotation

Associated genes (1):
- Cel (carboxyl ester lipase): implicated via orthology, IEA based on CEL (Hsa)

Disease: maturity-onset diabetes of the young type 8
A maturity-onset diabetes of the young that has material basis in frameshift deletions in the variable number of tandem repeats of the CEL gene om chromosome 9q34.13.
Identifier: DOID:0111105
Synonyms: CEL-RELATED DISORDER; diabetes and pancreatic exocrine; diabetes and pancreatic exocrine dysfunction; Diabetes-Pancreatic Exocrine Dysfunction Syndrome; DPED; maturity-onset diabetes of the young type 8 with exocrine dysfunction
Parent terms: is a maturity-onset diabetes of the young
